Organism: Gallus gallus
Source: miRDB v6.0
Method: targets predicted by MirTarget, scored from 50 to 100; a score above 80 is most likely real

Predicted targets, score 80 to 90 (63):
ACSL1 ADAM23 ADAMTS1 AP2B1 ATP12A BMP10 C1HXORF59 CCDC88B CCNJ CELF1 CNOT6 CWC27 DNAJB14 E2F4 ECE1 EPHA4 ERMP1 FLRT3 FN3KRP FUT9 GAB3 GPR180 GTF2H1 HACE1 HID1
HIP1 ILDR2 ITGA6 ITSN2 KCNJ6 KCNK5 KLHL15 KPNA4 LCOR LOC426615 MFF MYCT1 NAA15 NCSTN NKAIN1 OSTM1 PPP1R12A PRDM16 PRTG RBM24 RFX7 SCOC SET SLC24A3 SLC29A3
SRP9 SULF1 TATDN3 TK2 TMCC3 TOR1AIP1 TRIM2 TRIM37 UBL3 USP31 VPS26A ZBED4 ZBTB42

Predicted targets, score 90 to 100 (28):
PMP22 BICD1 SATB1 SHOC2 MIER3 TEX9 TMEM59 DLC1 PDE6D PPP1R13B TMEM135 PTAR1 ATP6V0C OSMR SLC7A10 CNOT11 NRSN1 FAM105A ARK2N FKBP1B CEP85L RAD23B AvBD9 PPIF ARHGAP21
FHDC1 NFIL3 SNTB1

Transcript models since retired from RefSeq, score 80 or more (42):
XM_015277581 XM_015297572 XM_015288652 XM_015289428 XM_416699 XM_015281666 XM_015284052 XM_015282219 XM_015301230 XM_015297571 XM_015284057 XM_015274682 XM_015285272 XM_015292274 XM_015292021 XM_004942659 XM_015296458 XM_015276166 XM_015280234 NM_001031236 XM_015297570 XM_015289435 XM_015298162 XM_015297713 XM_015276814
XM_425553 XM_015289427 XM_015294874 XM_015276816 XM_015288813 XM_015280235 XM_015276165 XM_015284485 XM_015284947 XM_015281969 XM_015288654 XM_417890 XM_424827 XM_015273318 XM_004949035 XM_015298183 XM_015295865

microRNA: gga-miR-1756a
